# Systemic lupus erythematosus

Organism: Homo sapiens
Source: miEAA, KEGG mature

microRNAs (1196):
hsa-let-7a-2-3p, hsa-let-7a-5p, hsa-let-7b-5p, hsa-let-7c-3p, hsa-let-7c-5p, hsa-let-7d-3p, hsa-let-7d-5p, hsa-let-7e-5p, hsa-let-7f-5p, hsa-let-7g-3p, hsa-let-7g-5p, hsa-let-7i-5p, hsa-miR-1-3p, hsa-miR-100-3p, hsa-miR-100-5p, hsa-miR-103a-2-5p, hsa-miR-103a-3p, hsa-miR-105-5p, hsa-miR-106a-5p, hsa-miR-106b-3p, hsa-miR-106b-5p, hsa-miR-10a-5p, hsa-miR-10b-3p, hsa-miR-10b-5p, hsa-miR-1179,
hsa-miR-1180-3p, hsa-miR-1180-5p, hsa-miR-1184, hsa-miR-1185-5p, hsa-miR-1193, hsa-miR-1199-5p, hsa-miR-1200, hsa-miR-1205, hsa-miR-1206, hsa-miR-122-5p, hsa-miR-1224-3p, hsa-miR-1224-5p, hsa-miR-1225-5p, hsa-miR-1226-3p, hsa-miR-1227-3p, hsa-miR-1228-3p, hsa-miR-1228-5p, hsa-miR-1229-3p, hsa-miR-1229-5p, hsa-miR-122b-5p, hsa-miR-1233-3p, hsa-miR-1236-3p, hsa-miR-1236-5p, hsa-miR-1237-5p, hsa-miR-1238-3p,
hsa-miR-1238-5p, hsa-miR-124-3p, hsa-miR-124-5p, hsa-miR-1245b-3p, hsa-miR-1245b-5p, hsa-miR-1247-3p, hsa-miR-1249-5p, hsa-miR-1250-3p, hsa-miR-1253, hsa-miR-1255a, hsa-miR-1255b-5p, hsa-miR-1257, hsa-miR-125a-3p, hsa-miR-125a-5p, hsa-miR-125b-5p, hsa-miR-126-3p, hsa-miR-1260a, hsa-miR-1260b, hsa-miR-1261, hsa-miR-1262, hsa-miR-1265, hsa-miR-1269a, hsa-miR-1269b, hsa-miR-127-5p, hsa-miR-1270,
hsa-miR-1273h-5p, hsa-miR-1275, hsa-miR-1276, hsa-miR-1277-5p, hsa-miR-128-3p, hsa-miR-1281, hsa-miR-1285-3p, hsa-miR-1287-5p, hsa-miR-1289, hsa-miR-129-1-3p, hsa-miR-129-2-3p, hsa-miR-129-5p, hsa-miR-1290, hsa-miR-1291, hsa-miR-1292-3p, hsa-miR-1292-5p, hsa-miR-1293, hsa-miR-1295b-3p, hsa-miR-1295b-5p, hsa-miR-1297, hsa-miR-1299, hsa-miR-1301-3p, hsa-miR-1303, hsa-miR-1304-3p, hsa-miR-1304-5p,
hsa-miR-1305, hsa-miR-1306-3p, hsa-miR-1306-5p, hsa-miR-1307-3p, hsa-miR-130a-3p, hsa-miR-130b-3p, hsa-miR-130b-5p, hsa-miR-133a-3p, hsa-miR-133a-5p, hsa-miR-133b, hsa-miR-1343-3p, hsa-miR-135b-3p, hsa-miR-136-5p, hsa-miR-137-3p, hsa-miR-138-5p, hsa-miR-139-3p, hsa-miR-141-3p, hsa-miR-141-5p, hsa-miR-142-3p, hsa-miR-142-5p, hsa-miR-143-3p, hsa-miR-144-3p, hsa-miR-145-5p, hsa-miR-1468-3p, hsa-miR-146a-3p,
hsa-miR-146a-5p, hsa-miR-1470, hsa-miR-148a-5p, hsa-miR-148b-3p, hsa-miR-149-3p, hsa-miR-149-5p, hsa-miR-150-5p, hsa-miR-153-5p, hsa-miR-1538, hsa-miR-155-5p, hsa-miR-15a-3p, hsa-miR-15a-5p, hsa-miR-15b-5p, hsa-miR-16-5p, hsa-miR-17-3p, hsa-miR-17-5p, hsa-miR-181a-5p, hsa-miR-181b-5p, hsa-miR-181c-5p, hsa-miR-181d-5p, hsa-miR-182-5p, hsa-miR-1827, hsa-miR-183-3p, hsa-miR-183-5p, hsa-miR-185-5p,
hsa-miR-186-3p, hsa-miR-186-5p, hsa-miR-187-3p, hsa-miR-188-3p, hsa-miR-18a-3p, hsa-miR-18b-3p, hsa-miR-1908-3p, hsa-miR-1908-5p, hsa-miR-190a-3p, hsa-miR-1910-3p, hsa-miR-1910-5p, hsa-miR-1912-3p, hsa-miR-1914-3p, hsa-miR-1915-3p, hsa-miR-192-3p, hsa-miR-192-5p, hsa-miR-193a-3p, hsa-miR-193b-3p, hsa-miR-194-5p, hsa-miR-195-5p, hsa-miR-196a-3p, hsa-miR-196a-5p, hsa-miR-196b-5p, hsa-miR-197-3p, hsa-miR-1976,
hsa-miR-19a-3p, hsa-miR-19b-3p, hsa-miR-200a-3p, hsa-miR-202-3p, hsa-miR-203a-3p, hsa-miR-203a-5p, hsa-miR-203b-5p, hsa-miR-204-3p, hsa-miR-204-5p, hsa-miR-205-3p, hsa-miR-2053, hsa-miR-2054, hsa-miR-206, hsa-miR-208a-3p, hsa-miR-208b-3p, hsa-miR-20a-5p, hsa-miR-20b-5p, hsa-miR-210-5p, hsa-miR-211-3p, hsa-miR-211-5p, hsa-miR-2110, hsa-miR-2115-5p, hsa-miR-2116-3p, hsa-miR-212-5p, hsa-miR-215-5p,
hsa-miR-216a-3p, hsa-miR-216a-5p, hsa-miR-216b-5p, hsa-miR-218-1-3p, hsa-miR-218-2-3p, hsa-miR-218-5p, hsa-miR-219a-1-3p, hsa-miR-219b-3p, hsa-miR-219b-5p, hsa-miR-22-3p, hsa-miR-22-5p, hsa-miR-221-3p, hsa-miR-222-3p, hsa-miR-223-5p, hsa-miR-224-3p, hsa-miR-224-5p, hsa-miR-2277-5p, hsa-miR-2355-5p, hsa-miR-23a-3p, hsa-miR-23a-5p, hsa-miR-23b-3p, hsa-miR-23b-5p, hsa-miR-24-3p, hsa-miR-2467-3p, hsa-miR-2467-5p,
hsa-miR-25-3p, hsa-miR-25-5p, hsa-miR-2682-5p, hsa-miR-26a-5p, hsa-miR-26b-5p, hsa-miR-27a-3p, hsa-miR-27b-3p, hsa-miR-27b-5p, hsa-miR-2861, hsa-miR-296-3p, hsa-miR-297, hsa-miR-299-3p, hsa-miR-299-5p, hsa-miR-29b-1-5p, hsa-miR-29b-2-5p, hsa-miR-29b-3p, hsa-miR-301a-3p, hsa-miR-301a-5p, hsa-miR-301b-3p, hsa-miR-301b-5p, hsa-miR-302a-3p, hsa-miR-302a-5p, hsa-miR-302b-3p, hsa-miR-302c-3p, hsa-miR-302d-3p,
hsa-miR-302e, hsa-miR-302f, hsa-miR-3065-3p, hsa-miR-3074-5p, hsa-miR-30a-3p, hsa-miR-30b-3p, hsa-miR-30c-1-3p, hsa-miR-30c-2-3p, hsa-miR-30d-3p, hsa-miR-30e-3p, hsa-miR-31-5p, hsa-miR-3115, hsa-miR-3120-3p, hsa-miR-3121-3p, hsa-miR-3121-5p, hsa-miR-3122, hsa-miR-3123, hsa-miR-3124-3p, hsa-miR-3127-3p, hsa-miR-3130-5p, hsa-miR-3135b, hsa-miR-3140-3p, hsa-miR-3141, hsa-miR-3148, hsa-miR-3150b-3p,
hsa-miR-3152-3p, hsa-miR-3152-5p, hsa-miR-3154, hsa-miR-3155a, hsa-miR-3155b, hsa-miR-3156-3p, hsa-miR-3156-5p, hsa-miR-3158-5p, hsa-miR-3159, hsa-miR-3160-3p, hsa-miR-3160-5p, hsa-miR-3161, hsa-miR-3162-3p, hsa-miR-3163, hsa-miR-3165, hsa-miR-3167, hsa-miR-3170, hsa-miR-3171, hsa-miR-3176, hsa-miR-3180, hsa-miR-3180-3p, hsa-miR-3180-5p, hsa-miR-3183, hsa-miR-3184-3p, hsa-miR-3184-5p,
hsa-miR-3187-3p, hsa-miR-3187-5p, hsa-miR-3190-3p, hsa-miR-3190-5p, hsa-miR-3191-5p, hsa-miR-3192-5p, hsa-miR-3196, hsa-miR-3198, hsa-miR-3199, hsa-miR-32-5p, hsa-miR-3200-5p, hsa-miR-320a-3p, hsa-miR-320b, hsa-miR-320c, hsa-miR-320e, hsa-miR-324-3p, hsa-miR-324-5p, hsa-miR-326, hsa-miR-328-3p, hsa-miR-329-3p, hsa-miR-330-3p, hsa-miR-330-5p, hsa-miR-331-3p, hsa-miR-331-5p, hsa-miR-335-3p,
hsa-miR-335-5p, hsa-miR-337-3p, hsa-miR-338-3p, hsa-miR-339-5p, hsa-miR-33a-5p, hsa-miR-33b-5p, hsa-miR-340-3p, hsa-miR-340-5p, hsa-miR-342-3p, hsa-miR-342-5p, hsa-miR-345-3p, hsa-miR-345-5p, hsa-miR-34a-3p, hsa-miR-34a-5p, hsa-miR-34b-5p, hsa-miR-3606-3p, hsa-miR-3606-5p, hsa-miR-3609, hsa-miR-361-3p, hsa-miR-3612, hsa-miR-3613-5p, hsa-miR-3614-3p, hsa-miR-3614-5p, hsa-miR-3616-5p, hsa-miR-3617-5p,
hsa-miR-362-3p, hsa-miR-3622a-3p, hsa-miR-3622b-3p, hsa-miR-363-3p, hsa-miR-363-5p, hsa-miR-3646, hsa-miR-3649, hsa-miR-3654, hsa-miR-3658, hsa-miR-365a-5p, hsa-miR-365b-5p, hsa-miR-3661, hsa-miR-3662, hsa-miR-3664-3p, hsa-miR-3664-5p, hsa-miR-3665, hsa-miR-3666, hsa-miR-367-3p, hsa-miR-3672, hsa-miR-3675-5p, hsa-miR-3679-5p, hsa-miR-3681-3p, hsa-miR-3688-3p, hsa-miR-3689a-3p, hsa-miR-3689b-3p,
hsa-miR-3689c, hsa-miR-3689d, hsa-miR-369-3p, hsa-miR-369-5p, hsa-miR-3691-3p, hsa-miR-3691-5p, hsa-miR-3692-3p, hsa-miR-3714, hsa-miR-371a-5p, hsa-miR-371b-5p, hsa-miR-372-3p, hsa-miR-372-5p, hsa-miR-373-3p, hsa-miR-373-5p, hsa-miR-374a-3p, hsa-miR-374a-5p, hsa-miR-374b-5p, hsa-miR-374c-3p, hsa-miR-374c-5p, hsa-miR-376a-3p, hsa-miR-376b-3p, hsa-miR-376b-5p, hsa-miR-376c-5p, hsa-miR-377-5p, hsa-miR-378a-3p,
hsa-miR-378a-5p, hsa-miR-379-3p, hsa-miR-380-3p, hsa-miR-380-5p, hsa-miR-382-5p, hsa-miR-383-3p, hsa-miR-3909, hsa-miR-3910, hsa-miR-3911, hsa-miR-3913-5p, hsa-miR-3914, hsa-miR-3915, hsa-miR-3919, hsa-miR-3921, hsa-miR-3922-3p, hsa-miR-3924, hsa-miR-3925-5p, hsa-miR-3927-3p, hsa-miR-3928-3p, hsa-miR-3928-5p, hsa-miR-3929, hsa-miR-3935, hsa-miR-3940-5p, hsa-miR-3941, hsa-miR-3942-3p,
hsa-miR-3978, hsa-miR-409-3p, hsa-miR-410-3p, hsa-miR-411-3p, hsa-miR-411-5p, hsa-miR-421, hsa-miR-423-3p, hsa-miR-423-5p, hsa-miR-424-3p, hsa-miR-424-5p, hsa-miR-425-3p, hsa-miR-4251, hsa-miR-4252, hsa-miR-4255, hsa-miR-4257, hsa-miR-4259, hsa-miR-4260, hsa-miR-4261, hsa-miR-4263, hsa-miR-4264, hsa-miR-4266, hsa-miR-4267, hsa-miR-4271, hsa-miR-4275, hsa-miR-4277,
hsa-miR-4279, hsa-miR-4280, hsa-miR-4282, hsa-miR-4284, hsa-miR-4286, hsa-miR-4287, hsa-miR-4291, hsa-miR-4294, hsa-miR-4295, hsa-miR-4297, hsa-miR-4301, hsa-miR-4303, hsa-miR-4304, hsa-miR-4306, hsa-miR-4309, hsa-miR-431-5p, hsa-miR-4310, hsa-miR-4312, hsa-miR-4314, hsa-miR-4318, hsa-miR-432-3p, hsa-miR-4323, hsa-miR-4324, hsa-miR-4325, hsa-miR-4327,
hsa-miR-4328, hsa-miR-4329, hsa-miR-4330, hsa-miR-4418, hsa-miR-4422, hsa-miR-4426, hsa-miR-4428, hsa-miR-4432, hsa-miR-4433a-3p, hsa-miR-4434, hsa-miR-4435, hsa-miR-4438, hsa-miR-4451, hsa-miR-4452, hsa-miR-4453, hsa-miR-4455, hsa-miR-4456, hsa-miR-4457, hsa-miR-4458, hsa-miR-4465, hsa-miR-4467, hsa-miR-4469, hsa-miR-4470, hsa-miR-4477b, hsa-miR-4478,
hsa-miR-4481, hsa-miR-4482-5p, hsa-miR-4483, hsa-miR-4485-5p, hsa-miR-4486, hsa-miR-4487, hsa-miR-4488, hsa-miR-4492, hsa-miR-4493, hsa-miR-4494, hsa-miR-4495, hsa-miR-4496, hsa-miR-4497, hsa-miR-4498, hsa-miR-4499, hsa-miR-449c-5p, hsa-miR-4500, hsa-miR-4501, hsa-miR-4502, hsa-miR-4505, hsa-miR-4507, hsa-miR-450a-1-3p, hsa-miR-450a-2-3p, hsa-miR-450b-3p, hsa-miR-4511,
hsa-miR-4512, hsa-miR-4513, hsa-miR-4516, hsa-miR-452-5p, hsa-miR-4520-2-3p, hsa-miR-4520-3p, hsa-miR-4522, hsa-miR-4525, hsa-miR-4528, hsa-miR-4529-3p, hsa-miR-4530, hsa-miR-4531, hsa-miR-4534, hsa-miR-4535, hsa-miR-4537, hsa-miR-4538, hsa-miR-4539, hsa-miR-454-3p, hsa-miR-454-5p, hsa-miR-455-3p, hsa-miR-4635, hsa-miR-4638-3p, hsa-miR-4638-5p, hsa-miR-4639-3p, hsa-miR-4643,
hsa-miR-4644, hsa-miR-4645-5p, hsa-miR-4646-5p, hsa-miR-4647, hsa-miR-4649-3p, hsa-miR-4649-5p, hsa-miR-4651, hsa-miR-4652-5p, hsa-miR-4653-5p, hsa-miR-4658, hsa-miR-4659a-3p, hsa-miR-4659b-3p, hsa-miR-466, hsa-miR-4662b, hsa-miR-4663, hsa-miR-4664-5p, hsa-miR-4665-3p, hsa-miR-4665-5p, hsa-miR-4667-3p, hsa-miR-4668-3p, hsa-miR-4668-5p, hsa-miR-4671-3p, hsa-miR-4673, hsa-miR-4676-5p, hsa-miR-4678,
hsa-miR-4680-3p, hsa-miR-4680-5p, hsa-miR-4681, hsa-miR-4684-5p, hsa-miR-4685-3p, hsa-miR-4685-5p, hsa-miR-4689, hsa-miR-4691-5p, hsa-miR-4694-3p, hsa-miR-4694-5p, hsa-miR-4695-5p, hsa-miR-4697-5p, hsa-miR-4698, hsa-miR-4699-3p, hsa-miR-4701-3p, hsa-miR-4701-5p, hsa-miR-4706, hsa-miR-4708-5p, hsa-miR-4710, hsa-miR-4712-3p, hsa-miR-4713-3p, hsa-miR-4715-5p, hsa-miR-4717-5p, hsa-miR-4722-3p, hsa-miR-4722-5p,
hsa-miR-4723-3p, hsa-miR-4723-5p, hsa-miR-4725-3p, hsa-miR-4725-5p, hsa-miR-4726-3p, hsa-miR-4728-3p, hsa-miR-4728-5p, hsa-miR-4729, hsa-miR-4731-5p, hsa-miR-4733-3p, hsa-miR-4736, hsa-miR-4738-3p, hsa-miR-4743-5p, hsa-miR-4745-3p, hsa-miR-4745-5p, hsa-miR-4747-3p, hsa-miR-4747-5p, hsa-miR-4749-3p, hsa-miR-4749-5p, hsa-miR-4750-3p, hsa-miR-4752, hsa-miR-4753-3p, hsa-miR-4755-3p, hsa-miR-4755-5p, hsa-miR-4757-5p,
hsa-miR-4758-5p, hsa-miR-4759, hsa-miR-4760-5p, hsa-miR-4762-3p, hsa-miR-4763-5p, hsa-miR-4765, hsa-miR-4766-5p, hsa-miR-4767, hsa-miR-4768-3p, hsa-miR-4768-5p, hsa-miR-4769-3p, hsa-miR-4769-5p, hsa-miR-4770, hsa-miR-4772-3p, hsa-miR-4774-5p, hsa-miR-4775, hsa-miR-4776-5p, hsa-miR-4777-5p, hsa-miR-4778-3p, hsa-miR-4779, hsa-miR-4781-5p, hsa-miR-4784, hsa-miR-4786-3p, hsa-miR-4789-3p, hsa-miR-4790-3p,
hsa-miR-4793-3p, hsa-miR-4793-5p, hsa-miR-4795-5p, hsa-miR-4796-3p, hsa-miR-4797-3p, hsa-miR-4797-5p, hsa-miR-483-3p, hsa-miR-483-5p, hsa-miR-484, hsa-miR-485-5p, hsa-miR-486-5p, hsa-miR-487a-5p, hsa-miR-487b-5p, hsa-miR-490-3p, hsa-miR-491-3p, hsa-miR-495-5p, hsa-miR-496, hsa-miR-497-3p, hsa-miR-497-5p, hsa-miR-498-5p, hsa-miR-499a-5p, hsa-miR-499b-5p, hsa-miR-5000-5p, hsa-miR-5001-3p, hsa-miR-5001-5p,
hsa-miR-5003-3p, hsa-miR-5004-3p, hsa-miR-5006-3p, hsa-miR-5006-5p, hsa-miR-5007-3p, hsa-miR-5007-5p, hsa-miR-5009-5p, hsa-miR-500a-3p, hsa-miR-500a-5p, hsa-miR-500b-3p, hsa-miR-501-3p, hsa-miR-501-5p, hsa-miR-5010-3p, hsa-miR-5010-5p, hsa-miR-5011-5p, hsa-miR-502-3p, hsa-miR-502-5p, hsa-miR-503-3p, hsa-miR-503-5p, hsa-miR-504-3p, hsa-miR-504-5p, hsa-miR-505-3p, hsa-miR-506-3p, hsa-miR-508-5p, hsa-miR-5087,
hsa-miR-5089-5p, hsa-miR-509-3-5p, hsa-miR-509-5p, hsa-miR-5093, hsa-miR-510-5p, hsa-miR-511-3p, hsa-miR-511-5p, hsa-miR-512-3p, hsa-miR-512-5p, hsa-miR-513a-3p, hsa-miR-513a-5p, hsa-miR-513b-3p, hsa-miR-513c-3p, hsa-miR-513c-5p, hsa-miR-514a-5p, hsa-miR-514b-5p, hsa-miR-515-5p, hsa-miR-516a-3p, hsa-miR-516b-3p, hsa-miR-5186, hsa-miR-5189-3p, hsa-miR-5189-5p, hsa-miR-518a-5p, hsa-miR-518c-5p, hsa-miR-518d-5p,
hsa-miR-518e-5p, hsa-miR-518f-5p, hsa-miR-5191, hsa-miR-5192, hsa-miR-5193, hsa-miR-5194, hsa-miR-5195-3p, hsa-miR-5196-3p, hsa-miR-5196-5p, hsa-miR-5197-3p, hsa-miR-5197-5p, hsa-miR-519a-5p, hsa-miR-519b-5p, hsa-miR-519c-5p, hsa-miR-519d-3p, hsa-miR-519d-5p, hsa-miR-519e-5p, hsa-miR-520a-3p, hsa-miR-520a-5p, hsa-miR-520b-3p, hsa-miR-520c-3p, hsa-miR-520c-5p, hsa-miR-520d-3p, hsa-miR-520e-3p, hsa-miR-520f-5p,
hsa-miR-520g-3p, hsa-miR-520g-5p, hsa-miR-520h, hsa-miR-522-3p, hsa-miR-522-5p, hsa-miR-523-5p, hsa-miR-525-5p, hsa-miR-526a-5p, hsa-miR-526b-3p, hsa-miR-527, hsa-miR-532-3p, hsa-miR-539-5p, hsa-miR-541-3p, hsa-miR-544a, hsa-miR-544b, hsa-miR-545-3p, hsa-miR-548a-3p, hsa-miR-548a-5p, hsa-miR-548ab, hsa-miR-548ad-5p, hsa-miR-548ae-5p, hsa-miR-548ah-5p, hsa-miR-548aj-5p, hsa-miR-548ak, hsa-miR-548am-5p,
hsa-miR-548ap-5p, hsa-miR-548aq-5p, hsa-miR-548ar-3p, hsa-miR-548ar-5p, hsa-miR-548as-5p, hsa-miR-548at-5p, hsa-miR-548au-5p, hsa-miR-548av-3p, hsa-miR-548av-5p, hsa-miR-548aw, hsa-miR-548ay-5p, hsa-miR-548az-3p, hsa-miR-548az-5p, hsa-miR-548b-5p, hsa-miR-548bb-5p, hsa-miR-548c-3p, hsa-miR-548c-5p, hsa-miR-548d-5p, hsa-miR-548e-3p, hsa-miR-548e-5p, hsa-miR-548f-3p, hsa-miR-548f-5p, hsa-miR-548g-3p, hsa-miR-548g-5p, hsa-miR-548h-5p,
hsa-miR-548i, hsa-miR-548j-5p, hsa-miR-548k, hsa-miR-548l, hsa-miR-548n, hsa-miR-548o-5p, hsa-miR-548s, hsa-miR-548t-5p, hsa-miR-548u, hsa-miR-548w, hsa-miR-548x-5p, hsa-miR-548y, hsa-miR-550b-2-5p, hsa-miR-551b-5p, hsa-miR-552-3p, hsa-miR-556-5p, hsa-miR-5571-5p, hsa-miR-5572, hsa-miR-558, hsa-miR-5581-5p, hsa-miR-5582-5p, hsa-miR-5584-3p, hsa-miR-5584-5p, hsa-miR-5586-3p, hsa-miR-5587-5p,
hsa-miR-5589-3p, hsa-miR-5589-5p, hsa-miR-559, hsa-miR-5590-3p, hsa-miR-561-3p, hsa-miR-562, hsa-miR-563, hsa-miR-567, hsa-miR-5680, hsa-miR-5681a, hsa-miR-5682, hsa-miR-5690, hsa-miR-5691, hsa-miR-5692a, hsa-miR-5692b, hsa-miR-5692c, hsa-miR-5693, hsa-miR-5695, hsa-miR-5696, hsa-miR-5697, hsa-miR-5698, hsa-miR-5699-5p, hsa-miR-5700, hsa-miR-5703, hsa-miR-5704,
hsa-miR-571, hsa-miR-573, hsa-miR-574-5p, hsa-miR-575, hsa-miR-576-3p, hsa-miR-576-5p, hsa-miR-577, hsa-miR-578, hsa-miR-5787, hsa-miR-579-3p, hsa-miR-583, hsa-miR-584-5p, hsa-miR-585-5p, hsa-miR-588, hsa-miR-589-3p, hsa-miR-589-5p, hsa-miR-590-3p, hsa-miR-598-3p, hsa-miR-599, hsa-miR-601, hsa-miR-603, hsa-miR-605-3p, hsa-miR-605-5p, hsa-miR-6075, hsa-miR-6077,
hsa-miR-6079, hsa-miR-608, hsa-miR-6080, hsa-miR-6086, hsa-miR-6088, hsa-miR-6089, hsa-miR-6090, hsa-miR-612, hsa-miR-6124, hsa-miR-6125, hsa-miR-6128, hsa-miR-613, hsa-miR-6131, hsa-miR-6134, hsa-miR-615-3p, hsa-miR-615-5p, hsa-miR-616-3p, hsa-miR-616-5p, hsa-miR-618, hsa-miR-619-5p, hsa-miR-620, hsa-miR-622, hsa-miR-623, hsa-miR-625-5p, hsa-miR-627-3p,
hsa-miR-629-5p, hsa-miR-630, hsa-miR-636, hsa-miR-637, hsa-miR-638, hsa-miR-641, hsa-miR-642a-3p, hsa-miR-642b-3p, hsa-miR-645, hsa-miR-649, hsa-miR-6499-3p, hsa-miR-650, hsa-miR-6501-3p, hsa-miR-6502-3p, hsa-miR-6504-3p, hsa-miR-6506-5p, hsa-miR-6508-5p, hsa-miR-651-3p, hsa-miR-6510-3p, hsa-miR-6511a-3p, hsa-miR-6511a-5p, hsa-miR-6511b-3p, hsa-miR-6511b-5p, hsa-miR-6512-3p, hsa-miR-6513-5p,
hsa-miR-6515-3p, hsa-miR-6516-5p, hsa-miR-652-3p, hsa-miR-652-5p, hsa-miR-654-3p, hsa-miR-654-5p, hsa-miR-655-3p, hsa-miR-656-3p, hsa-miR-656-5p, hsa-miR-657, hsa-miR-658, hsa-miR-659-3p, hsa-miR-659-5p, hsa-miR-660-3p, hsa-miR-661, hsa-miR-663a, hsa-miR-663b, hsa-miR-664b-3p, hsa-miR-665, hsa-miR-670-3p, hsa-miR-671-5p, hsa-miR-6718-5p, hsa-miR-6720-5p, hsa-miR-6721-5p, hsa-miR-6722-5p,
hsa-miR-6727-3p, hsa-miR-6728-5p, hsa-miR-6729-3p, hsa-miR-6729-5p, hsa-miR-6731-5p, hsa-miR-6732-5p, hsa-miR-6734-5p, hsa-miR-6735-3p, hsa-miR-6736-5p, hsa-miR-6737-5p, hsa-miR-6738-3p, hsa-miR-6738-5p, hsa-miR-6740-3p, hsa-miR-6741-3p, hsa-miR-6741-5p, hsa-miR-6742-3p, hsa-miR-6744-3p, hsa-miR-6745, hsa-miR-6746-5p, hsa-miR-6747-3p, hsa-miR-6747-5p, hsa-miR-6748-5p, hsa-miR-6749-3p, hsa-miR-6749-5p, hsa-miR-6751-3p,
hsa-miR-6753-3p, hsa-miR-6753-5p, hsa-miR-6756-3p, hsa-miR-6756-5p, hsa-miR-6757-3p, hsa-miR-6758-3p, hsa-miR-6758-5p, hsa-miR-6759-3p, hsa-miR-6759-5p, hsa-miR-676-5p, hsa-miR-6761-5p, hsa-miR-6764-3p, hsa-miR-6764-5p, hsa-miR-6765-3p, hsa-miR-6766-5p, hsa-miR-6767-3p, hsa-miR-6768-5p, hsa-miR-6769a-5p, hsa-miR-6769b-3p, hsa-miR-6769b-5p, hsa-miR-6770-5p, hsa-miR-6771-5p, hsa-miR-6774-5p, hsa-miR-6775-3p, hsa-miR-6776-3p,
hsa-miR-6777-3p, hsa-miR-6778-3p, hsa-miR-6779-5p, hsa-miR-6780a-3p, hsa-miR-6780a-5p, hsa-miR-6780b-5p, hsa-miR-6781-5p, hsa-miR-6782-3p, hsa-miR-6783-3p, hsa-miR-6783-5p, hsa-miR-6785-5p, hsa-miR-6787-3p, hsa-miR-6787-5p, hsa-miR-6788-5p, hsa-miR-6790-5p, hsa-miR-6791-3p, hsa-miR-6792-3p, hsa-miR-6792-5p, hsa-miR-6793-5p, hsa-miR-6794-3p, hsa-miR-6795-3p, hsa-miR-6796-3p, hsa-miR-6797-5p, hsa-miR-6798-3p, hsa-miR-6799-5p,
hsa-miR-6800-3p, hsa-miR-6800-5p, hsa-miR-6801-5p, hsa-miR-6802-5p, hsa-miR-6805-3p, hsa-miR-6806-3p, hsa-miR-6806-5p, hsa-miR-6807-5p, hsa-miR-6808-5p, hsa-miR-6809-3p, hsa-miR-6811-5p, hsa-miR-6812-5p, hsa-miR-6815-5p, hsa-miR-6816-3p, hsa-miR-6816-5p, hsa-miR-6817-3p, hsa-miR-6819-3p, hsa-miR-6819-5p, hsa-miR-6822-3p, hsa-miR-6823-5p, hsa-miR-6824-3p, hsa-miR-6824-5p, hsa-miR-6825-5p, hsa-miR-6827-3p, hsa-miR-6828-5p,
hsa-miR-6829-3p, hsa-miR-6830-5p, hsa-miR-6831-3p, hsa-miR-6831-5p, hsa-miR-6832-3p, hsa-miR-6832-5p, hsa-miR-6833-3p, hsa-miR-6833-5p, hsa-miR-6834-3p, hsa-miR-6836-3p, hsa-miR-6837-5p, hsa-miR-6838-3p, hsa-miR-6838-5p, hsa-miR-6839-3p, hsa-miR-6840-3p, hsa-miR-6843-3p, hsa-miR-6846-3p, hsa-miR-6848-3p, hsa-miR-6849-3p, hsa-miR-6850-3p, hsa-miR-6851-3p, hsa-miR-6851-5p, hsa-miR-6852-3p, hsa-miR-6852-5p, hsa-miR-6853-3p,
hsa-miR-6855-3p, hsa-miR-6855-5p, hsa-miR-6856-3p, hsa-miR-6856-5p, hsa-miR-6858-3p, hsa-miR-6858-5p, hsa-miR-6859-3p, hsa-miR-6860, hsa-miR-6864-3p, hsa-miR-6865-3p, hsa-miR-6865-5p, hsa-miR-6867-5p, hsa-miR-6869-3p, hsa-miR-6869-5p, hsa-miR-6870-5p, hsa-miR-6871-3p, hsa-miR-6873-3p, hsa-miR-6875-3p, hsa-miR-6877-3p, hsa-miR-6878-3p, hsa-miR-6878-5p, hsa-miR-6880-3p, hsa-miR-6880-5p, hsa-miR-6883-3p, hsa-miR-6883-5p,
hsa-miR-6884-5p, hsa-miR-6885-3p, hsa-miR-6887-3p, hsa-miR-6888-5p, hsa-miR-6889-3p, hsa-miR-6890-3p, hsa-miR-6893-5p, hsa-miR-6894-3p, hsa-miR-6895-3p, hsa-miR-7106-5p, hsa-miR-7107-3p, hsa-miR-7108-3p, hsa-miR-7110-3p, hsa-miR-7111-5p, hsa-miR-7112-5p, hsa-miR-7113-5p, hsa-miR-7114-3p, hsa-miR-7114-5p, hsa-miR-7151-3p, hsa-miR-7152-5p, hsa-miR-7157-5p, hsa-miR-7160-5p, hsa-miR-7161-5p, hsa-miR-7162-3p, hsa-miR-7162-5p,
hsa-miR-744-5p, hsa-miR-7515, hsa-miR-758-5p, hsa-miR-759, hsa-miR-760, hsa-miR-762, hsa-miR-764, hsa-miR-766-3p, hsa-miR-766-5p, hsa-miR-769-3p, hsa-miR-769-5p, hsa-miR-7703, hsa-miR-7704, hsa-miR-7705, hsa-miR-7843-3p, hsa-miR-7844-5p, hsa-miR-7847-3p, hsa-miR-7850-5p, hsa-miR-7851-3p, hsa-miR-7853-5p, hsa-miR-7856-5p, hsa-miR-7976, hsa-miR-7977, hsa-miR-8052, hsa-miR-8054,
hsa-miR-8055, hsa-miR-8056, hsa-miR-8057, hsa-miR-8058, hsa-miR-8061, hsa-miR-8063, hsa-miR-8067, hsa-miR-8076, hsa-miR-8077, hsa-miR-8078, hsa-miR-8080, hsa-miR-8081, hsa-miR-8082, hsa-miR-8085, hsa-miR-8087, hsa-miR-8485, hsa-miR-873-3p, hsa-miR-873-5p, hsa-miR-874-3p, hsa-miR-875-3p, hsa-miR-876-3p, hsa-miR-876-5p, hsa-miR-877-3p, hsa-miR-877-5p, hsa-miR-887-5p,
hsa-miR-888-3p, hsa-miR-890, hsa-miR-9-3p, hsa-miR-9-5p, hsa-miR-92a-1-5p, hsa-miR-92a-3p, hsa-miR-92b-3p, hsa-miR-92b-5p, hsa-miR-93-3p, hsa-miR-93-5p, hsa-miR-935, hsa-miR-936, hsa-miR-938, hsa-miR-939-3p, hsa-miR-940, hsa-miR-942-5p, hsa-miR-9500, hsa-miR-96-5p, hsa-miR-98-5p, hsa-miR-99b-3p, hsa-miR-99b-5p
